Gene list: minus
Species: Homo sapiens
Database: Harmonizome dataset GeneRIF Biological Term Annotations
Set type: biological term
Association: gene-biological term associations from literature-supported statements describing functions of genes
Measurement: association by literature curation

Genes (27):
AKAP9, APOBEC3F, APOBEC3G, AR, CALR, CAMSAP3, CFTR, CKAP5, CTNNB1, DNAH12, DRD2, EIF3E, ENOX2, HLA-G, HNRNPF, IFNG, KIF1A, KRAS, LILRB1, MAPRE1, MAPRE2, MIF4GD, NUMA1, PLEKHA7, PRC1,
SSB, STMN2
